MAP2K5 (mitogen-activated protein kinase kinase 5)
Homo sapiens, KEA3, PhosphoNetworks.rawKSI library

Content: substrates found on protein microarrays (PhosphoNetworks)

Substrates (24):
- PGM1 (phosphoglucomutase 1)
- HHAT (hedgehog acyltransferase)
- LINC00471 (long independently transcribed non-coding RNA 471)
- RBM17 (RNA binding motif protein 17)
- MYT1 (myelin transcription factor 1)
- UHMK1 (U2AF homology motif kinase 1)
- MTA1 (metastasis associated 1)
- CELF1 (CUGBP Elav-like family member 1)
- TAF13 (TATA-box binding protein associated factor 13)
- EIF4ENIF1 (eukaryotic translation initiation factor 4E nuclear import factor 1)
- CD99L2 (CD99 molecule like 2)
- SOX10 (SRY-box transcription factor 10)
- RNF115 (ring finger protein 115)
- PTBP1 (polypyrimidine tract binding protein 1)
- ABI2 (abl interactor 2)
- CSRP3 (cysteine and glycine rich protein 3)
- RNF114 (ring finger protein 114)
- EYA2 (EYA transcriptional coactivator and phosphatase 2)
- NUP107 (nucleoporin 107)
- SP100 (SP100 nuclear body protein)
- TAF7 (TATA-box binding protein associated factor 7)
- EIF4H (eukaryotic translation initiation factor 4H)
- OTUD7B (OTU deubiquitinase 7B)
- PLK1 (polo like kinase 1)
